Disease: pseudo-TORCH syndrome 1
Species: Homo sapiens
Database: GenCC gene-disease validity submissions
Identifier: MONDO:0020789

Genes (1):
- OCLN (occludin): moderate (autosomal recessive, Ambry Genetics); strong (autosomal recessive, Labcorp Genetics (formerly Invitae)) PMID:11102513 PMID:20727516; definitive (autosomal recessive, G2P) PMID:20727516 PMID:26689621; strong (autosomal recessive, PanelApp Australia) PMID:20727516 PMID:28386946
